Set: OMENTUM
Species: Homo sapiens
Database: Enrichr library ARCHS4 Tissues
Set type: genes most highly and specifically expressed in a cell line or tissue across uniformly processed public RNA-seq samples
Resource: http://amp.pharm.mssm.edu/archs4

Genes (2315):
A2M, A4GALT, AADAC, AADACL2, AADACL4, AADACP1, ABCA10, ABCA4, ABCA6, ABCA8, ABCB11, ABCD2, ABI3BP, ABLIM2, ABLIM3, ACACB, ACADL, ACADS, ACE2, ACER2, ACKR1, ACKR3, ACKR4, ACKR5, ACOT1,
ACOT6, ACOX2, ACP5, ACR, ACSL1, ACSM5, ACSS3, ACTA2, ACTBL2, ACTG2, ACTRT3, ACVR1C, ACVRL1, ADAM12, ADAM15, ADAM33, ADAMTS1, ADAMTS12, ADAMTS15, ADAMTS16, ADAMTS18, ADAMTS2, ADAMTS3, ADAMTS5, ADAMTS7,
ADAMTS8, ADAMTS9, ADAMTSL1, ADAMTSL4, ADAP2, ADCY3, ADCY4, ADCY5, ADCY6, ADCYAP1, ADCYAP1R1, ADGRA2, ADGRD1, ADGRF4, ADGRF5, ADGRG3, ADGRG6, ADGRL2, ADGRL4, ADH1A, ADH1B, ADH1C, ADIPOQ, ADIRF, ADM,
ADM5, ADORA1, ADORA2BP1, ADORA3, ADPRH, ADRA1B, ADRA1D, ADRA2A, ADRA2B, ADRA2C, ADRB1, ADRB2, AEBP1, AFAP1L1, AFAP1L2, AGPAT2, AGRN, AGT, AGTR1, AGTR2, AHNAK, AHNAK2, AIF1L, AIFM2, AKAP12,
AKR1C1, AKR1C2, ALDH1A1, ALDH1A2, ALDH1A3, ALDH1L1, ALDH2, ALDH3A1, ALDH3B2, ALDH4A1, ALKAL2, ALOX15, ALOX15B, ALPL, ALX4, AMOT, AMOTL2, ANG, ANGPTL1, ANGPTL2, ANGPTL4, ANGPTL5, ANGPTL7, ANGPTL8, ANKRD29,
ANKRD33B, ANKRD35, ANKRD53, ANKRD65, ANO1, ANO2, ANO3, ANO6, ANOS1, ANTXR1, ANXA8, ANXA8L1, AOC2, AOC3, AOX1, APCDD1, APLN, APLNR, APOC1, APOD, APOE, APOL1, APOL3, APOLD1, AQP1,
AQP5, AQP7, AQP7P1, AQP7P2, AQP7P4, ARAP3, ARC, AREG, ARHGAP20, ARHGAP23, ARHGAP24, ARHGAP29, ARHGAP31, ARHGAP42, ARHGAP6, ARHGEF15, ARHGEF17, ARHGEF25, ARHGEF28, ARHGEF34P, ARHGEF35, ARHGEF37, ARHGEF5, ARL4D, ARSI,
ART5, ASPG, ASPN, ASPNAT, ASS1, ASTN1, ATF3, ATN1, ATOH8, ATP1A2, ATP5PBP5, ATP6V1B1, AVPI1, AVPR1A, AVPR2, AXIN2, AZGP1, B3GNT9, B4GALT2, BACE2, BAG3, BARX1, BASP1P1, BCAM, BCAR1,
BCHE, BCL2, BCL2L2, BCL3, BCL6, BCL6B, BCL9L, BDKRB1, BDKRB2, BGN, BHLHE22, BHLHE41, BIRC7, BMP2, BMP3, BMP4, BMP6, BMPER, BMS1P11, BMS1P3, BMX, BNC1, BNC2, BNIP3P30, BOC,
BOK, BST2, BTBD6, BTC, BTG2, BTN3A3, BTNL9, C1GALT1C1L, C1QA, C1QB, C1QC, C1QL1, C1QL4, C1QTNF1, C1QTNF3, C1QTNF5, C1QTNF7, C1QTNF9, C1QTNF9B, C1R, C1RL, C1S, C2, C2CD2, C2CD4B,
C2CD4C, C3, C3AR1, C4A, C4B, C4B_2, C6, C7, CA3, CA4, CA9, CABLES1, CACHD1, CACNA1H, CACNA2D1, CACNG4, CADM3, CALB2, CALCA, CALCR, CALCRL, CALD1, CALHM2, CAPN11, CAPN6,
CARD10, CARNS1, CASKIN2, CASP12, CASQ2, CAV1, CAV2, CAVIN1, CAVIN2, CAVIN3, CBLN4, CBX7, CCDC102A, CCDC110, CCDC178, CCDC3, CCDC68, CCDC71L, CCDC80, CCDC85A, CCDC89, CCL11, CCL13, CCL14, CCL17,
CCL18, CCL19, CCL2, CCL21, CCL24, CCL3, CCL4, CCL8, CCM2L, CCN1, CCN2, CCN3, CCN4, CCN5, CCNP, CCR1, CCR5, CD14, CD163, CD163L1, CD1C, CD1E, CD207, CD209, CD248,
CD300LG, CD302, CD34, CD36, CD4, CD81, CD86, CD8A, CD9, CD93, CDC20P1, CDC42EP1, CDC42EP2, CDC42EP4, CDC42EP5, CDC50B, CDH11, CDH20, CDH23, CDH24, CDH5, CDK15, CDKN1A, CDKN1C, CDKN2B,
CDKN2C, CDO1, CDON, CDR1, CDR2L, CEACAMP5, CEBPA, CEBPB, CEBPD, CENPB, CEP170B, CES1, CETN4P, CETP, CFAP144P2, CFB, CFD, CFH, CFI, CGN, CGNL1, CH25H, CHADL, CHIT1, CHL1,
CHODL, CHPF, CHRD, CHRDL1, CHST1, CHST15, CHST3, CHST4, CHSY3, CIDEA, CIDEC, CILP, CILP2, CIMAP1B, CIMAP1C, CIMIP2B, CITED4, CKMT2, CLCA2, CLCF1, CLCNKA, CLCNKB, CLDN1, CLDN16, CLDN23,
CLDN3, CLDN5, CLEC10A, CLEC14A, CLEC1A, CLEC3B, CLEC4F, CLEC4GP1, CLIC3, CLIC5, CLMP, CLPSL1, CLSTN2, CLSTN3, CMA1, CMAHP, CMKLR1, CMYA5, CNN1, CNN2P3, CNN2P8, CNOT12, CNR1, CNRIP1, CNTFR,
CNTN4, CNTNAP3P1, CNTNAP3P2, COBLL1, COL10A1, COL12A1, COL14A1, COL15A1, COL16A1, COL18A1, COL1A1, COL1A2, COL21A1, COL25A1, COL3A1, COL4A1, COL4A2, COL4A5, COL4A6, COL5A1, COL5A2, COL5A3, COL6A1, COL6A2, COL6A3,
COL6A4P2, COL6A6, COL8A1, COL8A2, COLEC11, COPZ2, CORO2B, COX4I2, COX7A1, COXFA4L2, CP, CPA1, CPA3, CPE, CPED1, CPLX1, CPM, CPSF4L, CPVL, CPXM1, CPXM2, CPZ, CRABP2, CRACDL, CRACR2B,
CRB2, CRHR1, CRIP1, CRIP2, CRISPLD1, CRISPLD2, CRTAC1, CRYAB, CRYBB1, CRYBG3, CRYGN, CSDC2, CSF1, CSF1R, CSF3, CSGALNACT1, CSN1S1, CSPG4, CSPG4P13, CSRNP1, CST2, CST6, CT45A5, CTAG1A, CTF1,
CTHRC1, CTIF, CTNNA3, CTSF, CTSG, CTSH, CTSK, CTSL, CTSO, CTSZ, CTXN1, CUEDC1, CX3CL1, CXCL1, CXCL10, CXCL11, CXCL12, CXCL13, CXCL14, CXCL2, CXCL3, CXCL6, CXCL8, CXCL9, CYBB,
CYBRD1, CYGB, CYP19A1, CYP1B1, CYP26B1, CYP27A1, CYP2A6, CYP2T1P, CYP2T3P, CYP2U1, CYP39A1, CYP4B1, CYP4F32P, CYP4X1, CYP4Z1, CYP4Z2P, CYP7B1, CYS1, CYTH3, CYYR1, DAAM2, DAB2, DAB2IP, DACT2, DBX2,
DCHS1, DCN, DCT, DDIT4L, DDR2, DEFB1, DEFB124, DEFB132, DEPTOR, DES, DGAT2, DHH, DHRS3, DIO3, DKK2, DLC1, DLL1, DLL4, DLX3, DLX5, DMRT2, DMRT3, DMRTA1, DNASE2B, DNM1P34,
DOC2B, DOCK9, DOK5, DPAGT1, DPPA2P4, DPT, DPY19L2P5, DPYS, DPYSL3, DRC11, DRD1, DSC2, DSCAML1, DSG2, DSG4, DTX1, DUOXA1, DUSP1, DUSP2, DUSP5, DUX4L27, DUXAP8, DYRK3, DYSF, EBF1,
EBF2, EBF3, EBF4, EBI3, ECEL1, ECHDC3, ECM1, ECM2, ECSCR, EDA, EDN1, EDNRA, EDNRB, EFCC1, EFEMP1, EFEMP2, EFHD1, EFNA1, EFNB1, EFNB2, EFNB3, EFS, EGFL6, EGFL7, EGFLAM,
EGFR, EGR1, EGR2, EGR3, EHD2, ELAPOR2, ELFN1, ELN, ELOVL3, EMCN, EMILIN1, EMP1, ENDOU, ENG, ENPEP, ENPP2, ENTPD2, ENTPD3, ENTREP1, EPAS1, EPB41L1, EPB41L2, EPB41L4B, EPDR1, EPGN,
EPHA2, EPHA3, EPHA6, EPHB6, EPHX1, EPS8, EPS8L1, EPYC, ERF, ERG, ERICH2, ERLEC1P1, ERRFI1, ESAM, ESM1, ESR1, EVA1C, EVC, EVC2, EVPL, EVPLL, EXOC3L1, EYA2, EYA4, F10,
F13A1, F8, FABP4, FAIM2, FAM107A, FAM110C, FAM13C, FAM162B, FAM167B, FAM180A, FAM187B2P, FAM20A, FAM20C, FAM228A, FAM3C2P, FAM43A, FAM43B, FAM47E-STBD1, FAM89A, FAM9A, FAP, FASN, FAT4, FATE1, FBLN1,
FBLN2, FBLN5, FBN1, FBP1, FBXL7, FBXO32, FBXO39, FCGR1A, FCGR2A, FCGR2B, FCGR2C, FCGR3A, FCGRT, FCN2, FCN3, FDCSP, FERMT2, FFAR3, FGD5, FGF1, FGF10, FGF16, FGF18, FGF2, FGF7,
FGFBP1, FGFRL1, FGL2, FHL1, FHL5, FIBIN, FILIP1L, FJX1, FKBP10, FKBP9, FLG, FLNC, FLT1, FLT4, FMO1, FMO2, FMOD, FN1, FNDC1, FNDC4, FOLH1, FOLR1, FOLR2, FOS, FOSB,
FOSL1, FOSL2, FOXC1, FOXC2, FOXF1, FOXI2, FOXL1, FOXN4, FOXO1, FOXO4, FOXO6, FOXS1, FPR3, FRAS1, FREM1, FRMD3, FRMD6, FRZB, FST, FSTL1, FSTL3, FXYD1, FZD1, FZD10, FZD4,
FZD6, FZD7, FZD8, G0S2, GABRB2, GABRE, GADD45A, GADD45B, GADD45G, GAL3ST2, GALNT13, GALNT15, GALNT18, GARIN4, GAS1, GAS2L1, GAS6, GASK1A, GASK1B, GATA5, GATA6, GBP1, GDF10, GDF6, GDPD5,
GEM, GFPT2, GFRA1, GFRA2, GFRA3, GGT5, GGTA1P, GHR, GIMAP1-GIMAP5, GIMAP4, GIMAP5, GIMAP6, GIMAP8, GIPC2, GIPC3, GJA1, GJA4, GJA5, GJB2, GJC2, GJC3, GJD3, GLDN, GLI3, GLIS1,
GLIS2, GLIS3, GLP2R, GLT8D2, GLUD2, GLYAT, GNA14, GNAT3, GNG11, GNG12, GOLGA8H, GPAA1P1, GPAM, GPAT2, GPBAR1, GPC1, GPC3, GPC4, GPC6, GPD1, GPD1L, GPER1, GPIHBP1, GPNMB, GPR143,
GPR146, GPR153, GPR183, GPR20, GPR34, GPR4, GPR78, GPR88, GPRC5B, GPX3, GRB7, GRID1, GSC, GSN, GSTM5, GSTT2B, GUCY1A2, GXYLT1P6, GXYLT2, GYG2, GYS2, GZMK, HAND2, HAPLN3, HAS1,
HAS2, HBA1, HBA2, HBB, HBEGF, HCAR2, HDC, HEG1, HEPH, HEPN1, HES4, HEY1, HEY2, HEYL, HGF, HHIPL2, HIC1, HID1, HIGD1AP11, HIGD1B, HINT1P2, HK3, HLA-DQA2, HLF, HLX,
HMCN1, HMCN2, HMGB3P10, HMGN2P15, HMOX1, HMX3, HNMT, HNRNPA1P33, HOXA2, HOXA3, HOXA4, HOXA5, HOXA7, HOXB2, HOXB3, HOXB4, HOXB5, HOXB6, HOXB7, HOXB8, HOXC4, HOXC5, HOXC6, HOXD1, HOXD10,
HOXD3, HOXD4, HOXD8, HOXD9, HPGDS, HPR, HPSE2, HR, HRC, HRCT1, HS3ST6, HSD11B1, HSD11B2, HSD17B6, HSF4, HSPA12A, HSPA12B, HSPB2, HSPB6, HSPB7, HSPB8, HSPG2, HTR2B, HTRA1, HTRA3,
HYAL2, ICAM1, ID1, ID3, ID4, IDO1, IER2, IER3, IER5L, IFI27, IGF1, IGF2, IGFBP1, IGFBP2, IGFBP3, IGFBP4, IGFBP5, IGFBP6, IGFBP7, IGFN1, IGHA1, IGHA2, IGHG1, IGHG2, IGHG3,
IGHG4, IGHGP, IGHJ1, IGHJ2, IGHJ3, IGHJ4, IGHJ5, IGHJ6, IGHM, IGHV1-12, IGHV1-14, IGHV1-18, IGHV1-2, IGHV1-24, IGHV1-3, IGHV1-45, IGHV1-46, IGHV1-58, IGHV1-67, IGHV1-69, IGHV1-69-2, IGHV1OR15-2, IGHV1OR15-4, IGHV1OR15-9, IGHV1OR16-1,
IGHV2-26, IGHV2-5, IGHV2-70, IGHV3-11, IGHV3-13, IGHV3-15, IGHV3-19, IGHV3-20, IGHV3-21, IGHV3-22, IGHV3-23, IGHV3-30, IGHV3-33, IGHV3-35, IGHV3-41, IGHV3-43, IGHV3-47, IGHV3-48, IGHV3-49, IGHV3-53, IGHV3-6, IGHV3-60, IGHV3-62, IGHV3-63, IGHV3-64,
IGHV3-66, IGHV3-7, IGHV3-71, IGHV3-72, IGHV3-73, IGHV3-74, IGHV3-75, IGHV3OR15-7, IGHV3OR16-12, IGHV3OR16-8, IGHV3OR16-9, IGHV4-28, IGHV4-31, IGHV4-34, IGHV4-39, IGHV4-4, IGHV4-55, IGHV4-59, IGHV4-61, IGHV5-51, IGHV6-1, IGHV7-27, IGHV7-56, IGKC, IGKJ1,
IGKJ2, IGKJ3, IGKJ4, IGKJ5, IGKV1-12, IGKV1-13, IGKV1-16, IGKV1-17, IGKV1-27, IGKV1-33, IGKV1-39, IGKV1-5, IGKV1-6, IGKV1-8, IGKV1-9, IGKV1D-13, IGKV1D-16, IGKV1D-35, IGKV1D-39, IGKV1D-42, IGKV1D-8, IGKV1OR10-1, IGKV1OR2-108, IGKV1OR2-6, IGKV2-24,
IGKV2-28, IGKV2-29, IGKV2-30, IGKV2-40, IGKV2D-28, IGKV2D-29, IGKV2D-40, IGKV3-11, IGKV3-15, IGKV3-20, IGKV3-7, IGKV3D-15, IGKV3D-20, IGKV3OR2-268, IGKV4-1, IGKV5-2, IGKV6-21, IGKV6D-21, IGLC1, IGLC2, IGLC3, IGLC7, IGLJ2, IGLJ3, IGLL5,
IGLV1-36, IGLV1-40, IGLV1-44, IGLV1-47, IGLV1-51, IGLV10-54, IGLV2-11, IGLV2-14, IGLV2-18, IGLV2-23, IGLV2-8, IGLV3-1, IGLV3-10, IGLV3-19, IGLV3-21, IGLV3-25, IGLV3-27, IGLV3-9, IGLV4-60, IGLV4-69, IGLV5-37, IGLV5-45, IGLV6-57, IGLV7-43, IGLV7-46,
IGLV8-61, IGLV9-49, IGSF10, IGSF9, IL10RA, IL13RA1, IL13RA2, IL15RA, IL1R1, IL1R2, IL20, IL20RA, IL33, IL33R, IL34, IL36R, IL4I1, IL6, INAFM1, INHBB, INMT, INMT-MINDY4, INSRR, IQSEC3, IRAG1,
IRF8, IRX6, ISL1, ISLR, ISM1, ISM2, ISY1-RAB43, ITGA1, ITGA7, ITGA8, ITGA9, ITGAM, ITGB3, ITGB4, ITGB5, ITGBL1, ITIH3, ITIH5, ITLN1, ITLN2, ITPKC, ITPRIP, IZUMO1R, JAG1, JAG2,
JCAD, JCHAIN, JPH2, JUN, JUNB, KANK2, KANK3, KANK4, KAZALD1, KCNA1, KCNA4, KCNA5, KCND1, KCND2, KCNG2, KCNIP2, KCNIP3, KCNJ12, KCNJ8, KCNK15, KCNK5, KCNMA1, KCNQ1, KCNQ4, KCNS3,
KCNT2, KCTD12, KCTD14, KDELR3, KDR, KERA, KIAA0040, KIAA1217, KIAA1755, KIF25, KIF26A, KIF7, KIRREL1, KITLG, KL, KLF11, KLF14, KLF15, KLF16, KLF2, KLF4, KLF5, KLF9, KLHDC8B, KLHL14,
KLHL29, KLHL31, KLHL4, KLK1, KLK11, KLK13, KLK5, KLK6, KLK7, KLK8, KRT14, KRT16, KRT18, KRT19, KRT223P, KRT27, KRT39, KRT5, KRT7, KRT8, KRT86, KRT87P, LAMA2, LAMA3, LAMA4,
LAMA5, LAMB1, LAMB2, LAMB3, LAMC1, LAMP5, LARP6, LATS2, LAYN, LBP, LCN10, LCN6, LDB2, LDHD, LDLRAD2, LDOC1, LEFTY2, LEP, LEPR, LGALS12, LGALS3, LGALS3BP, LGI2, LGI4, LGR4,
LGR6, LHCGR, LHFPL6, LHX6, LIF, LIFR, LILRB5, LIMS2, LIMS4, LIPE, LMCD1, LMNA, LMOD1, LONRF1, LOX, LOXHD1, LOXL1, LPAR1, LPL, LRCH2, LRCOL1, LRFN5, LRIG1, LRIG3, LRP1,
LRP1B, LRP3, LRP5, LRRC10B, LRRC15, LRRC17, LRRC32, LRRC70, LRRC77P, LRRIQ3, LRRN2, LRRN4, LRRN4CL, LRRTM1, LSR, LTBP1, LTBP2, LTBP4, LTC4S, LTF, LUM, LURAP1L, LVRN, LXN, LY6G6C,
LY6H, LY96, LYNX1, LYPD2, LYPD6, LYVE1, MAF, MAFB, MAFK, MAGEA11, MAGEA4, MAGEL2, MAL2, MAMDC2, MAMSTR, MAN1A1, MAOA, MAOB, MAP1LC3A, MAP3K6, MAP3K8, MAPK11, MAPK15, MARCO, MARK2P9,
MARVELD1, MAS1L, MAS1LP1, MATN2, MATN3, MATN4, MCAM, MDFI, ME1, MEDAG, MEGF6, MEIS3P1, MEIS3P2, MELTF, MEOX1, MEOX2, MERTK, MESP1, MET, METRNL, METTL24, METTL27, MFAP2, MFAP4, MFAP5,
MFGE8, MGARP, MGP, MID2, MITF, MKX, MLXIPL, MMD, MMP11, MMP14, MMP15, MMP19, MMP2, MMP23A, MMP23B, MMP24, MMP28, MMP7, MMP9, MMRN1, MMRN2, MN1, MOB3C, MOCS1, MOXD1,
MPEG1, MPZL2, MRAP, MRAS, MRC1, MRC2, MRGPRF, MRGPRX2, MROH2B, MRPL35P2, MS4A4A, MS4A6A, MS4A7, MSC, MSLN, MSLNL, MSRB3, MST1, MST1R, MT-ND3, MT1A, MT1DP, MT1E, MT1G, MT1JP,
MT1L, MT1M, MT1X, MT2A, MTARC1, MTARC2, MTUS1, MUC1, MUC16, MUSTN1, MXRA5, MXRA5Y, MXRA8, MYADM, MYC, MYCT1, MYH1, MYH11, MYH14, MYL3, MYL9, MYO1C, MYO1D, MYO7A, MYOC,
MYOCD, MYOF, MYOM1, MYOZ1, MYRF, MYRIP, MYZAP, NAGLU, NBEAP3, NBL1, NDN, NDRG1, NDUFB4P11, NECTIN2, NEK11, NEO1, NES, NET1, NEURL1B, NEXN, NFATC1, NFATC2, NFATC4, NFIL3, NFIX,
NGF, NGFR, NHERF2, NHSL3, NIBAN2, NID1, NID2, NIPSNAP3B, NKAIN1P1, NKD2, NKX2-5, NKX3-2, NLGN2, NLRP3, NNMT, NOS3, NOSTRIN, NOTCH3, NOTCH4, NOTUM, NPM1P43, NPNT, NPR1, NPR2, NPY1R,
NPY5R, NR2F1, NR2F2, NR3C2, NR4A1, NR4A2, NR4A3, NRARP, NRG2, NRK, NRN1, NRXN2, NT5E, NTF3, NTN1, NTN3, NTRK2, NUAK1, NUP210P3, NUS1P2, NWD2, NXPH3, NXPH4, NYNRIN, OAF,
OBP2A, OBSL1, OGN, OLFM2, OLFML1, OLFML2A, OLFML2B, OLFML3, OMD, OPLAH, OR2A20P, OR2A7, OR2C3, OR2I1, OR2S1P, OR51E1, OR7E102P, OR7E13P, OR7E14P, OR7E22P, OR7E28P, OR8T1P, ORMDL3, OSBPL5, OSMR,
OSR1, OSR2, OTC, OXGR1, P2RX2, P2RY12, P2RY13, P3H3, PABPC4L, PABPC5, PAGE4, PALD1, PALM, PALM2AKAP2, PALMD, PAMR1, PAPPA, PARD3, PARD3B, PARM1, PARP10, PARVA, PAX8, PC, PCDH1,
PCDH12, PCDH18, PCDH19, PCDHA11, PCDHA12, PCDHA2, PCDHA3, PCDHA6, PCDHAC2, PCDHB10, PCDHB12, PCDHB14, PCDHB15, PCDHB17P, PCDHB18P, PCDHB3, PCDHB4, PCDHB5, PCDHB6, PCDHB7, PCDHB8, PCDHGA12, PCDHGA2, PCDHGA3, PCDHGA4,
PCDHGA9, PCDHGB1, PCDHGB2, PCDHGB3, PCDHGB5, PCDHGB7, PCDHGC3, PCGF2, PCK1, PCOLCE, PCOLCE2, PDCD1LG2, PDCL3P5, PDE1A, PDE2A, PDE3A, PDE4A, PDGFB, PDGFC, PDGFD, PDGFRA, PDGFRB, PDGFRL, PDK4, PDLIM1,
PDLIM3, PDLIM4, PDPN, PDZD2, PDZK1IP1, PDZRN3, PDZRN4, PEAR1, PECAM1, PENK, PER1, PER3, PEX5, PFKFB1, PFKFB3, PGA4, PGA5, PGAM1P2, PGM5, PGM5P4, PGR, PHETA2, PHLDA3, PHLDB2, PHYHIP,
PI15, PI16, PID1, PIEZO2, PIGZ, PIM1, PIM3, PITX3, PKD1L1, PKD1P1, PKDCC, PKHD1L1, PKMP3, PKN3, PKP1, PLA1A, PLA2G2A, PLA2G4A, PLA2G5, PLAAT3, PLAAT5, PLAC9, PLAT, PLAU, PLBD1,
PLCXD3, PLEKHA4, PLEKHF1, PLEKHG1, PLEKHG5, PLEKHG6, PLEKHO2, PLIN1, PLIN4, PLN, PLPP1, PLPP3, PLPP7, PLPPR4, PLSCR4, PLTP, PLVAP, PLXNA4, PLXNB1, PLXND1, PMP22, PNMA8B, PNOC, PNPLA2, PNPLA7,
PODN, PODXL, POLR2D, POSTN, POU2AF3, PPARG, PPIC, PPL, PPP1R14A, PPP1R16B, PPP1R1A, PPP1R1B, PRAME, PRDM6, PRELP, PREX2, PRG4, PRICKLE2, PRIMA1, PRKAR2B, PRKD1, PRKG1, PROCR, PROK1, PROKR1,
PROS1, PROSER2, PRPH, PRPH2, PRR15, PRR9, PRRG1, PRRT4, PRRX1, PRRX2, PRSS35, PRSS36, PRSS50, PSAT1P3, PTCHD3, PTGDR, PTGDS, PTGER1, PTGER3, PTGER4, PTGFR, PTGFRN, PTGIS, PTGS1, PTGS2,
PTH1R, PTHLH, PTMS, PTP4A3, PTPN21, PTPRB, PTPRF, PTPRG, PTPRM, PTPRQ, PTPRS, PTPRU, PTX3, PWWP3B, PXDC1, PXDN, PXDNL, QRFP, RAB11FIP5, RAB20, RAB23, RAB3IL1, RAB40A, RAB7B, RAD1P2,
RAET1G, RAI2, RAMP2, RAMP3, RANBP3L, RAPGEF3, RAPGEF5, RARA, RARB, RARG, RARRES1, RARRES2, RASD1, RASGRF2, RASIP1, RASL11A, RASL12, RASSF10, RBM22P3, RBP7, RBPMS, RBPMS2, RCAN2, RCN3, RDH10,
RDH5, RECK, RELB, RELL1, RELN, REM1, RERG, RERGL, RET, RETSAT, RFLNA, RFPL4B, RGCC, RGL1, RGS1, RGS22, RGS4, RGS5, RGS6, RGS7BP, RHBDF1, RHOB, RHOD, RHOJ, RHOU,
RHOXF1, RIMS4, RIPK4, RIPPLY1, RNASE1, RNASE4, RNASE6, RNF133, RNF148, RNF150, RNF180, ROBO4, ROM1, ROR1, ROR2, RPRM, RPS15AP25, RPS23P7, RPSAP23, RPSAP25, RPSAP28, RPSAP70, RRAD, RRAS, RSPO1,
RSPO3, RTL3, RTL8B, RTN4RL1, RXRG, S100A1, S100A13, S100A16, S100A3, S100A8, S100A9, S100B, S1PR1, SAA1, SAA2, SAA2-SAA4, SAA4, SACK1H, SASH1, SBK2, SBK3, SBNO2, SCARA3, SCARA5, SCARF2,
SCD, SCEL, SCGB1D2, SCN4A, SCN4B, SCNN1B, SCUBE2, SDC2, SDC4, SDK1, SEC16B, SECTM1, SEL1L2, SELE, SELENBP1, SELENOM, SELENOP, SELP, SEMA3B, SEMA3C, SEMA3D, SEMA3F, SEMA3G, SEMA6C, SEPTIN10,
SERPINA3, SERPINA5, SERPINB2, SERPINE1, SERPINF1, SERPINF2, SERPING1, SERPINH1, SERTM1, SFRP1, SFRP2, SFRP4, SGCA, SGCD, SGCE, SGCG, SGK1, SGK2, SGMS2, SH3BGRL2, SH3BP4, SH3D19, SH3PXD2B, SH3RF3, SH3TC1,
SHANK3, SHB, SHC2, SHISA3, SHISA6, SHROOM4, SIGLEC1, SIRPA, SIX2, SIX5, SKI, SLAMF8, SLC10A6, SLC12A4, SLC15A3, SLC15A5, SLC16A11, SLC16A14, SLC16A8, SLC19A2, SLC19A3, SLC1A7, SLC22A3, SLC24A3, SLC25A10,
SLC25A18, SLC25A25, SLC26A10P, SLC26A7, SLC27A3, SLC28A3, SLC2A10, SLC2A12, SLC2A4RG, SLC39A14, SLC40A1, SLC44A3, SLC45A1, SLC45A2, SLC46A3, SLC49A3, SLC5A4, SLC66A1LP, SLC67A1-AS, SLC6A2, SLC6A3, SLC7A10, SLC7A2, SLC7A4, SLC9A9,
SLC9C2, SLCO1C1, SLCO2A1, SLCO2B1, SLCO4A1, SLIT2, SLIT3, SLPI, SMAD6, SMAD7, SMCO3, SMIM10, SMIM10L2B, SMIM3, SMIM9, SMO, SMOC2, SMTN, SMTNL2, SNAI1, SNAI2, SNCG, SNED1, SNTA1, SNX33,
SOCS1, SOCS3, SOD3, SORBS1, SORBS3, SORCS2, SOX17, SOX18, SOX5, SOX7, SP5, SP6, SP8, SPARC, SPARCL1, SPATA18, SPATA9, SPNS2, SPOCK1, SPOCK2, SPON1, SPON2, SPP1, SPR, SPRED2,
SPRR2F, SPRY1, SPRY2, SPRY4, SPSB1, SPX, SRPX, SRPX2, SSC4D, SSC5D, SSPN, SSR4P1, ST6GALNAC2, ST6GALNAC3, STAB1, STAB2, STARD13, STBD1, STC1, STEAP1, STEAP4, STK32B, STOM, STON1, STON1-GTF2A1L,
STOX1, STS, STUM, STX11, SUCNR1, SULF1, SULF2, SUSD2, SUSD5, SVEP1, SYBU, SYDE1, SYN2, SYNM, SYNPO, SYNPO2, TACR1, TACSTD2, TAFA3, TAGLN, TAMALIN, TBC1D16, TBC1D9, TBX15, TBX18,
TBX2, TBX3, TC2N, TCAF1P1, TCEA3, TCF15, TCF21, TCHH, TCIM, TCN2, TDO2, TDRD10, TDRD5, TEAD1, TEAD2, TEAD3, TEAD4, TEF, TEK, TENM3, TENT5B, TESK1, TEX26, TF, TFF3,
TFPI2, TGFB1I1, TGFB2, TGFB3, TGFBR2, TGFBR3, TGM1, TGM2, THBD, THBS1, THBS2, THBS3, THBS4, THEM7P, THNSL2, THPO, THRB, THRSP, THSD1, THSD4, THSD7A, THSD7B, THY1, TICAM1, TIE1,
TIMD4, TIMP2, TIMP3, TIMP4, TINAGL1, TIPARP, TLE1, TLL1, TLN2, TLR3, TLR4, TM4SF1, TM4SF18, TM7SF2, TMCC3, TMED10P2, TMEM100, TMEM119, TMEM132C, TMEM132E, TMEM151A, TMEM176A, TMEM176B, TMEM185B, TMEM200B,
TMEM204, TMEM240, TMEM252, TMEM255A, TMEM255B, TMEM26, TMEM37, TMEM47, TMEM54, TMEM86A, TMEM88, TMIGD3, TMOD1, TMT1A, TMTC1, TNFAIP2, TNFAIP3, TNFAIP6, TNFRSF12A, TNFRSF21, TNFRSF6B, TNFRSF8, TNFSF12, TNFSF13, TNFSF18,
TNMD, TNN, TNNT3, TNS1, TNS2, TNXA, TNXB, TP53I11, TP53TG3B, TP53TG3D, TP53TG3F, TPBG, TPBGL, TPM2, TPPP3, TPRG1, TPSAB1, TPSB2, TPSD1, TRABD2B, TRARG1, TRDC, TRDJ2, TREM2, TRIB1,
TRIL, TRIM29, TRIM47, TRIM50, TRIP10, TRL-AAG2-3, TRPC6, TRPV4, TSHR, TSHZ2, TSKU, TSLP, TSPAN11, TSPAN12, TSPAN15, TSPAN18, TSPAN4, TSPAN7, TSPAN8, TSPAN9, TSPEAR, TTC36, TUSC1, TWIST1, TWIST2,
TXNRD3, TYROBP, TYRP1, UAP1, UBD, UBTD1, UBTFL5, UBTFL6, UBXN10, UCP1, ULK4P1, ULK4P3, UNC5B, UNC5C, UNC93B1, UPK1B, UPK3B, VANGL1, VASN, VAX2, VCAM1, VEGFA, VEGFB, VEGFC, VEGFD,
VGLL1, VIPR2, VIT, VMO1, VN1R85P, VPS37D, VSIG2, VSIG4, VTCN1, VTN, VWA1, VWF, VWFP1, WASF3, WDR86, WFDC2, WFDC6, WFS1, WNT10A, WNT11, WNT2, WNT6, WNT9A, WT1, XAGE2,
XG, XPNPEP2, YAP1, YBX2, ZBED2, ZBTB45P1, ZBTB45P2, ZBTB47, ZBTB7B, ZBTB7C, ZC3H12A, ZCCHC24, ZDHHC1, ZDHHC20P1, ZFP36, ZFPM2, ZFYVE9, ZMYND12, ZMYND15, ZNF185, ZNF219, ZNF300P1, ZNF358, ZNF423, ZNF436,
ZNF444P1, ZNF467, ZNF469, ZNF503, ZNF541, ZNF628, ZNF676, ZNF703, ZNF704, ZNF727, ZNF728, ZNF833P, ZNF853, ZNRF2P1, ZP1
